TG(14:0/18:3(9Z,12Z,15Z)/22:5(7Z,10Z,13Z,16Z,19Z))
Homo sapiens, Harmonizome dataset HMDB Metabolites of Enzymes

Link: http://www.hmdb.ca/metabolites/HMDB42778
Set type: metabolite
Association: protein-metabolite associations by manual literature curation
Measurement: association by literature curation

Genes (34):
APOA1, APOA4, APOA5, APOB, APOC3, APOE, CD36, CEL, CES1, CETP, CPT1A, CPT1B, CPT2, DGAT1, DGAT2, LIPA, LIPC, LIPE, LIPF, LIPG, LPL, MGLL, MOGAT1, MOGAT2, MOGAT3,
MTTP, P4HB, PLB1, PNLIP, PNLIPRP1, PNLIPRP2, PNPLA3, PNPLA4, SLC27A1
